Transcription factor: HDX (highly divergent homeobox)
Species: Homo sapiens
Database: ChEA3 tissue library, innate immunity
Content: genes co-expressed with the factor in samples of this tissue

Co-expressed genes (300):
RPS6KC1, OASL, IFI44, RIGI, SLAMF7, PELI1, ARL5B, HERC6, RIPK1, TDRD7, RNF19B, TRIM5, MEFV, MASTL, IL27, IFIH1, NOCT, NCOA7, PDGFRL, DHX58, ATXN7L1, ACOD1, IL7, HERC5, GPR132,
TNFAIP3, CMPK2, PANX1, DCP1A, GCH1, IL15RA, RND1, MX2, PHF11, RAPGEF2, PML, BLZF1, ELK1, RBBP8, CR1L, CYRIA, ATP10A, PRDM8, CGAS, HIVEP2, PNPT1, CCNJ, SSTR2, IFIT3, DDX60,
ZC3HAV1, RTP4, ZNF277, ZHX2, TNFSF9, BATF2, N4BP2L1, SLCO3A1, STAT4, SOCS3, PLSCR1, HELZ2, IFIT5, RBM7, CCDC117, WBP4, TRIM25, PTGES3P1, OSR2, PTX3, IL10, IL15, XRN1, ABTB2, CASP5,
TNIP3, RP2, TRAF3IP2, RSAD2, ZBTB42, DDX60L, DYNLT1, HESX1, SHFL, PI4K2B, DUSP2, PHACTR4, USP42, PALS1, MAP3K8, EXT1, SLC25A28, AIDA, GTPBP1, RIN2, TRAF1, MAMLD1, SOCS1, CCSER2, DYRK3,
NOD1, BIRC2, PPP2R2A, PRLR, ARMCX1, KBTBD2, GTF2B, GRAMD2B, DNAJB6, SAMD4A, PFKFB3, ITPKC, NEURL3, TNFAIP8, ELOVL7, TRIM26, NBN, FSD1L, CPNE8, ZNFX1, USP18, RELA, B4GALT5, IL1RN, PXT1,
TLK2, CTNNBL1, APOL2, APOL6, EPSTI1, RIPOR3, PARP14, OXTR, ISG20, SOD2, GCNT4, GS1-114I9.3, CYLD, BCL2A1, GFPT2, ACOX3, CCL4, CLCF1, SNN, SLAMF1, CNP, RBBP6, NKX3-1, MGAM, MMAA,
NECTIN2, THAP2, TENT2, SP140L, CD274, ZNRF2, TMEM63B, GBP1P1, AC009950.1, ADA, FFAR3, PTGS2, RHCG, XBP1, APOL1, TRIP10, HCG4P11, ZNF654, SPATA13, FXYD6, PRPF3, CFHR3, CA13, EZH2, CDC42EP4,
CDC42EP2, KCNA3, ANO7L1, RBMXL1, GBP1, ARID5A, CMTR1, NIPAL4, CDC73, ACVR1B, TOP1, SERPINB9, RDH14, RAB12, IL10RA, TLE4, ETV7, TEC, TMEM252, IL1R1, CCL4L2, DNAAF1, LCP2, CFAP99, TIPARP,
LRRC32, SSUH2, DLL1, SPSB1, XAF1, ASTL, GPBP1, RP11-726G1.1, HES4, IFIT1P1, RHOU, SERPINB1, RTCB, IFIT1, RP11-12A2.1, PTPN1, HCAR2, CMAHP, PGM5, HAPLN3, DENND5A, SAV1, CDKN2B, CYP7B1, IL6,
CEBPD, GBP2, BAZ1A, TENT4A, C11orf96, FOXO3, TMEM106A, CH17-472G23.4, DENND4A, PARP12, TICAM1, KLF9, RNF122, PPP1R15B, CYP21A2, NAMPT, FAM177A1, PDE4B, HPCA, IFIT2, TP53INP2, NDST2, TICAM2, PPP4R2, PLA2G4A,
CASP7, BLACE, PLEKHF2, UBE2E1, HAS1, ADRB2, CASP10, ZBTB43, ICAM1, FZD6, ACTN2, TMEM62, EIF2AK2, MB21D2, TNFSF8, ADM, IFI35, PNRC1, PMAIP1, CD40, ABI1, RP11-466G12.3, PRXL2C, CCL5, ATF7IP2,
SMTNL1, SWT1, TJP2, CLIC4, TSLP, ZC3H12A, LILRA5, ADPRS, GPRC5A, DTX3L, PTGIR, SMIM3, NFKB1, TNFAIP2, AC112198.1, STRIP2, HLA-K, HPN, TMEM217, TMEM140, ZNF200, EPG5, GAPDHP14, MAML2, CTD-3088G3.8
